Organism: Aspergillus nidulans FGSC A4
Source: Gene Ontology annotations
Aspect: biological process
Evidence codes: IBA biological aspect of ancestor

Genes annotated directly (2):
- ANIA_05450 (transmembrane 9 family protein): involved in, IBA
- swoF: involved in, IBA

Further genes annotated to more specific terms (19):
- vac8 (protein anchor VAC8)
- ANIA_05705 (GOLPH3/VPS74 family protein)
- ANIA_02281 (protein pexC)
- ANIA_02222 (GTPase-activating protein GCS1)
- ANIA_01064 (protein nup57)
- ANIA_08422 (MARVEL domain-containing protein)
- ANIA_03148 (sporulation-specific 71 family protein)
- efr3
- ANIA_03098 (AAA family ATPase SEC18)
- ANIA_07683 (MARVEL domain-containing protein)
- ANIA_05857 (putative phospholipid metabolism enzyme regulator)
- ANIA_06738 (protein nup170)
- pex19
- ANIA_10404 (UPF0183 domain protein)
- ANIA_03122 (ChAPs family protein)
- sfh5 (protein sfh5)
- ANIA_05912 (Arf family GTPase ARL1)
- ANIA_00634 (ADP-ribosylation factor family protein)
- tim10

GO term: protein localization to membrane
A process in which a protein is transported to, or maintained in, a specific location in a membrane.
Identifier: GO:0072657
Synonyms: protein localisation in membrane; protein localization in membrane
Parent terms: is a intracellular protein localization; is a localization within membrane
Child terms with annotated genes: protein localization to nuclear inner membrane (2); protein import into peroxisome membrane (2); protein localization to plasma membrane (11); protein localization to prospore membrane (1); protein localization to membrane raft (1); protein localization to vacuolar membrane (1); beta barrel protein insertion into mitochondrial outer membrane (1)
